Organism: Homo sapiens
Source: miEAA, NPInter mature

microRNAs (20):
hsa-miR-590-3p hsa-miR-147a hsa-miR-455-3p hsa-miR-7-2-3p hsa-miR-100-3p hsa-miR-548m hsa-miR-4257 hsa-miR-19b-1-5p hsa-miR-613 hsa-miR-4267 hsa-miR-3130-3p hsa-miR-370-3p hsa-miR-206 hsa-miR-19a-3p hsa-miR-1-3p hsa-miR-454-3p hsa-miR-297 hsa-miR-186-3p hsa-miR-877-3p hsa-miR-2355-5p

microRNA set: RNF167
